Dengue virus 2 Peru/IQT2913/1996: curated Gene Ontology annotations
Source: UniProt-GOA
Evidence codes: ISS sequence or structural similarity

extracellular region (cellular component, GO:0005576)
- Q9WDA6 (Genome polyprotein): located in, ISS

host cell cytoplasm (cellular component, GO:0030430)
- Q9WDA6: located in, ISS

host cell endoplasmic reticulum membrane (cellular component, GO:0044167)
- Q9WDA6: located in, ISS

host cell mitochondrion (cellular component, GO:0033650)
- Q9WDA6: located in, ISS

host cell nucleus (cellular component, GO:0042025)
- Q9WDA6: located in, ISS

virion membrane (cellular component, GO:0055036)
- Q9WDA6: located in, ISS

symbiont-mediated activation of host autophagy (biological process, GO:0039520)
- Q9WDA6: involved in, ISS
